Organism: Caenorhabditis elegans
Source: WormEnrichr library Coexpression Predicted GO Biological Process 2018
Set type: genes predicted for the term from their co-expression with genes already linked to it

Genes (200):
vps-16, ced-3, npp-15, gla-3, scc-1, gld-3, rga-3, sep-1, tsen-54, glp-1, age-1, rpt-1, acly-2, rod-1, apc-17, psme-4, mre-11, lat-1, catp-6, pold-1, nmy-2, ntl-2.2, eel-1, rrf-3, meg-4,
zwl-1, xpf-1, nos-1, rpn-1, sin-3, cdk-2, dhc-1, cpb-3, pgap-1, fem-3, unc-71, hxk-1, T05H10.1, orc-1, K12D12.5, pms-2, lex-1, npp-10, dagl-2, F44E7.4, ints-1, puf-6, rpn-5, chin-1, scc-3,
F25G6.9, klp-19, kin-4, depd-5, nfx-1, puf-3, nish-1, abi-1, cyb-2.1, npp-6, phka-1, gex-3, sart-3, ptr-2, drp-1, tbc-9, sqv-5, atl-1, algn-8, hcp-1, natc-1, rtel-1, cgh-1, xpo-3, meg-1,
nprl-3, marc-3, mrp-4, npp-21, vacl-14, exos-4.2, rde-1, snpc-1.2, met-2, mut-7, usip-1, wrn-1, ani-2, hmp-2, ints-2, ehbp-1, cogc-1, wee-1.3, atx-3, cyp-31A2, zyg-11, oma-2, zyg-9, spn-4, msh-6,
rme-2, rcor-1, vps-35, zipt-7.1, par-3, cyp-31A3, tbcd-1, rict-1, uba-1, tdpt-1, R05D3.12, clk-2, imb-3, mrp-7, cec-10, zif-1, hrde-1, mel-28, ZK524.4, let-711, rpn-2, hpo-9, F26F2.7, sqv-6, hop-1,
samp-1, ooc-3, chc-1, efa-6, gfat-2, trr-1, crml-1, smc-4, puf-8, mut-14, ztf-8, gtf-2H3, dog-1, mogs-1, npp-7, let-99, tra-2, eif-2A, ima-2, daf-18, cdc-25.1, hira-1, tbc-2, npp-3, tat-3,
ufd-3, tbc-20, Y57A10A.31, C04B4.2, usp28, F52C6.3, aap-1, vps-18, puf-5, cye-1, ocrl-1, aka-1, cpg-1, sel-5, polq-1, vps-11, srgp-1, gon-14, usp-46, cogc-5, rnp-8, gon-4, ubr-5, C17G10.1, cpna-3,
pole-1, sun-1, xpd-1, vha-7, T16G12.6, mlst-8, tim-1, dna-2, cdc-48.1, prg-1, tbck-1, ikke-1, npp-14, elli-1, ego-1, mex-5, par-4, meg-2, ZK973.1, ima-1, npp-9, sinh-1, him-1, wago-4, cogc-3

Gene set: cytosolic transport (GO:0016482)
